Organism: Rattus norvegicus
Source: Alliance of Genome Resources disease annotations
Evidence codes: IEA electronic annotation

Associated genes (1):
- Syce1 (synaptonemal complex central element protein 1): implicated via orthology, IEA based on SYCE1 (Hsa)

Disease: spermatogenic failure 15
A spermatogenic failure that is characterized by autosomal recessive inheritance of azoospermia that has material basis in mutation in the SYCE1 gene on chromosome 10q26.
Identifier: DOID:0070172
Synonyms: SPGF15
Parent terms: is a autosomal recessive disease; is a spermatogenic failure; is a azoospermia
